Gene list: Top 500 up genes for SARS-CoV-2 early infection in human male blood from GSE161731
Species: Homo sapiens
Database: Enrichr library COVID-19 Related Gene Sets 2021
Study: GSE161731
Set type: gene sets from coronavirus studies: infection signatures, host interactors and screen hits
Resource: https://maayanlab.cloud/covid19/

Genes (497):
SGTA ZNF787 TFIP11 PGAM1 ALOX5AP TUBA4A KIAA2013 BRI3 FTL LYPLA2 OCEL1 CAPNS1 CD63 TMEM214 PPP1R11 CMTM5 ZYX BAX VPS4A HDGFL2 RNF113A CYC1 SART1 NRBP1 ZNF672
VIM CAPN1 ARHGDIB SNX20 NDUFB9 PEF1 NDUFB10 YARS1 VPS18 E2F2 SEPTIN5 YIF1A ATG13 PSMC5 PLIN3 TRIM11 RUVBL2 PPIB FXYD5 PTCRA RNF185 CUEDC2 TBC1D10B BORCS6 SGF29
OGFR EGFL7 ILRUN EDF1 HSD17B10 EXOSC4 COPE TFPT POLDIP2 CCDC85B CLDN5 BAP1 NUDC EIF4A3 STX5 PUF60 ESAM BOP1 PAQR4 SQSTM1 ECH1 ADRM1 KLHDC8B S100A11 SH3BP5L
CCT7 STYXL1 PES1 CNPY3 FKBP2 TNFRSF1B APEX2 XAB2 HDAC5 SF3B4 MAP1S SLC35F6 TSSC4 PLEKHM2 RTF2 PGLS LENG1 TRIOBP MAP2K2 PNKD POLR2L ATG101 RIC8A PDAP1 SLC25A11
EMD HDLBP TOM1 VPS72 MPST TWF2 PIGT HIRIP3 FADD CLPP VRK3 RTL8C ATP5F1B MAGED2 TGFB1 ACTR1A DMAC2 CCDC92 SH2B2 ITPK1 PEX6 MAPK3 UBE2L3 CSK SCAMP2
YWHAH POP7 MAPKAPK2 DOK2 YIF1B GNAI2 IFI27 BANF1 PKM PPM1G CALR RAB20 AGPAT1 MED8 TAF6 CHMP1A DEDD2 ARHGDIA OSCAR PRICKLE3 ABCD1 EIF6 SLC3A2 NDUFS7 UBXN1
TOLLIP DDX41 SCAND1 MAP3K11 PRKACA FDPS FTH1 HSF1 PSMB3 PFN1 PSME1 MGLL GTF2F1 CREB3 RBM42 YJU2 NUCB1 NRGN TMUB1 WDR1 MTG2 SLC39A7 PAF1 TACO1 MDH2
CCDC69 DOK1 ZNF282 RNPEPL1 PSMB10 CALM3 ZNRD2 SUGP1 VAT1 PRCC PPP2R1A CTDP1 DDA1 H2AX CDK5 RNASEH2A FBP1 CTDNEP1 TMEM219 TIMP1 GPKOW MMP24OS DYNLRB1 RPP25L RNF40
B3GNT8 CHMP2A FERMT3 XRCC6 TTLL12 RAC2 NELFE CPNE5 AGPAT2 RALY MICALL1 DCTN1 GET3 VASP PPP1CA PLOD1 IFITM3 ARMC7 SMARCD2 ZMAT5 DAP LIMK1 CLTB RHOG MZB1
BRMS1 APOBR BCAP31 FAM174C ATP6V0D1 PARVB CD300LB RBM10 TOR2A BST2 EPN1 GSTP1 FCER1G PGM1 SPRYD3 RIN3 P4HB NRM TPI1 JPT1 GP9 ALDH3B1 PHGDH HLA-A SF3B2
JDP2 HCFC1R1 ZNF628 SNRPC AP2S1 TFEB ENO1 NACC1 USF2 EIF5A PPDPF CCDC12 SLC35A4 AIP TADA3 CAPZB HPCAL1 TPX2 SLC66A2 EHD1 TMEM115 CCDC71 PLD3 RFC2 CCND3
SRM TUBB4B GLIPR2 AATF CCDC124 RELA SCAMP4 MRPS34 GRN MUL1 KCNAB2 NAA60 DDRGK1 FXYD6 CHAF1A ACRBP LSP1 UBALD2 CLU KATNB1 JOSD2 PEPD RAB35 SF3A2 CES1
RFXANK SHISA5 RPL28 SERTAD1 MAF1 DAXX H1-10 SNRNP35 SLX9 PTPA GNA15 PAFAH1B3 NHERF1 WBP2 PIAS4 CHMP4B TMEM250 MPND TUBA1B NUBP1 NDUFS6 ERP29 SPCS2 CPTP RUFY1
PPP1R7 CTSA NEU1 GPSM3 ST14 PLP2 ECHS1 ANXA2 LRRC59 MRPS18A ABHD8 PMVK ALDOA CCNB2 PDLIM1 CSTB GNAS KEAP1 SPI1 TRAPPC1 ILK KIAA0930 GARS1 DCPS NDST1
VPS37B NDUFB11 THAP4 CCT5 TUBG1 GPATCH3 TOR4A SRPRA OSGIN1 FKBP1A SIL1 NAT8B SMARCD1 OPRL1 PTPN18 KLHDC7B MIF COTL1 RAB8A SMOX SASH3 STMN1 LRP3 CLTA CCDC9
EXOC7 ARF1 PPP1R18 ZNF213 PSMD8 CYB5R3 SLC61A1 AP2M1 COPG1 NINJ1 SMARCB1 CAPG SIRT6 BABAM2 GAS2L1 SZRD1 RNF26 TUBA1C CD2BP2 RUVBL1 SDF2L1 SNAI3 CFL1 SEC13 UQCRC1
GBA1 CDA BAK1 BLOC1S3 PNPLA6 NELFB DAPK3 KIF1C MGAT1 CORO1B SARS1 IFITM2 UBL4A PSMD2 HS1BP3 S100A10 CTSZ GAPDH TBC1D2 PSMC3 MYDGF ALOX12 PCIF1 PSMD3 FARSA
KAT5 PKMYT1 SLC10A3 DEF6 PLEKHO2 CD151 IRF2BP1 ARPC1B RRM2 LY6E CHMP6 CCDC97 PTPN6 KDELR1 ALAS1 PPP4C PSMD4 HDGF SH3BGRL3 UBE2M PREB CST3 HNRNPAB SH3GL1 UBE2S
MYBL2 CD14 S100A4 DCTN2 CEP250 KIFC1 PSMD7 HMGN2 ORMDL2 SDF4 MRPL28 SRSF9 CSRP1 PKN1 SURF2 NFKBIB IK SYNGR2 GFI1B BTBD2 PGD CIDEB RAB1B SDHA LMAN2
FIBP PYCARD CENPB FUT7 EMP3 CTSD NR1H2 TNIP1 ARHGAP30 SNRPB PSMB2 UNC45A CTSB NDUFA3 NDUFAF3 SLC38A5 PSMC4 RENBP SPCS1 FDFT1 H2BC12 CDKN1A
